HPO Gene-Disease Associations
Organism: Homo sapiens
Source: Harmonizome
Phenotype-causing gene mutations of human phenotypes from disease knowledgebases

folate-responsive megaloblastic anemia: SLC46A1
  A type of megaloblastic anemia (i.e., anemia characterized by the presence of erythroblasts that are larger than normal) that improves upon the administration of folate. (Human Phenotype Ontology, HP_0004851)
neutrophil inclusion bodies: MYH9
  The presence of intraceullar inclusion bodies (aggregates of stainable substances, usually proteins) in neutrophils. Cytoplasmic neutrophil inclusions (oval, basophilic) are also known as Doehle bodies. (Human Phenotype Ontology, HP_0008264)
prolonged g2 phase of cell cycle: FANCA, FANCC, FANCD2, FANCE
skin fragility with non-scarring blistering: PLEC
recurrent infections due to aspiration: ELP1
single interphalangeal crease of fifth finger: MASP1, RBBP8
  Presence of only one (instead of two, as normal) interphalangeal crease of the fifth finger. (Human Phenotype Ontology, HP_0006216)
osteolysis involving tarsal bones: MAFB, MMP2
  An increased resorption of bone matrix by osteoclasts leading to bony defects involving the tarsal bones. (Human Phenotype Ontology, HP_0006234)
basal ganglia gliosis: PRNP, SCO2, VRK1
  The presence of gliosis in the basal ganglia. (Human Phenotype Ontology, HP_0006999)
aplasia/hypoplasia of the proximal phalanx of the hallux: IHH
abnormal vascular physiology: ABCC6, AGXT
  Abnormality of vascular function. (Human Phenotype Ontology, HP_0030163)
tall lumbar vertebral bodies: NOTCH2
congenital corneal dystrophy: DCN, SLC4A11
central hypoventilation: DCTN1, MECP2
pallor of dorsal columns of the spinal cord: SETX
self-mutilation of tongue and lips due to involuntary movements: VPS13A
atypical or prolonged hepatitis: ATP7B
posterior y-sutural cataract: CRYBA1, NHS
  A type of sutural cataract in which the opacity follows the posterior Y suture. (Human Phenotype Ontology, HP_0008031)
blue cone monochromacy: OPN1LW, OPN1MW
  An achromatopsia that is characterized by severely impaired color discrimination, low visual acuity, nystagmus, photophobia due to the absence of functional long wavelength-sensitive and medium wavelength-sensitive cones in the retina and has_material_basis_in recessive X-linked inheritance. (Human Disease Ontology, DOID_0050679)
abnormality of superoxide metabolism: CYBA, CYBB, NCF1, NCF2
  NADPH oxidase catalyzes the production of superoxide, which in turn can react to form hydrogen peroxide, HOCl, and hydroxyl radical. Together, these oxygen-derived species participate in bacterial killing. (Human Phenotype Ontology, HP_0004358)
diffuse skin atrophy: FERMT1
mitochondrial myopathy: AGK, ISCU, POLG, TYMP
  A myopathy that is characterized by mitochondrial dysfunction. (Human Disease Ontology, DOID_699)
autonomic bladder dysfunction: LMNB1
  Abnormal bladder function (increased urge or frequency of urination or urge incontinence) resulting from abnormal functioning of the autonomic nervous system. (Human Phenotype Ontology, HP_0005341)
patchy variation in bone mineral density: LBR
  Patchy (irregular) changes in bone mineral density with patches of bone showing an increased density side to side with patches that are affected by reduction of mineral density. This is sometimes referred to as a moth-eaten appearance on x-rays. (Human Phenotype Ontology, HP_0010659)
optic nerve dysplasia: ABCD3, BRAF, MITF, PEX5, TYR
  The presence of developmental dysplasia of the optic nerve. (Human Phenotype Ontology, HP_0001093)
aplasia/hypoplasia of the phalanges of the 3rd finger: COL2A1
increased urinary cortisol level: NR3C1
  Abnormally increased concentration of cortisol in the urine. (Human Phenotype Ontology, HP_0012030)
decreased activity of mitochondrial complex iv: EARS2, TSFM
  A reduction in the activity of the mitochondrial respiratory chain complex IV, which is part of the electron transport chain in mitochondria. (Human Phenotype Ontology, HP_0008347)
short sternum: BUB1B, NFIX, NIPBL, NOG, RBM10, SETBP1
  Decreased inferosuperior length of the sternum. (Human Phenotype Ontology, HP_0000879)
elevated plasma citrulline: SLC25A13
  An increased concentration of citrulline in the blood. (Human Phenotype Ontology, HP_0011966)
aplasia/hypoplasia of the 2nd metacarpal: RUNX2
  Aplasia or Hypoplasia affecting the 2nd metacarpal. (Human Phenotype Ontology, HP_0010036)
